Organism: Homo sapiens
Source: miEAA, TransmiR Transcription factors precursor

microRNAs (2):
- hsa-mir-4485
- hsa-mir-12136

microRNA set: HOXC8
